Organism: Homo sapiens
Source: Gene Ontology annotations
Aspect: cellular component
Evidence codes: IBA biological aspect of ancestor; IEA electronic annotation

Genes annotated directly (1):
- POP4: part of, IEA; IBA

Genes annotated directly: part of, IEA (8):
- Homo sapiens (human) HSALNT0375533
- RPPH1
- Homo sapiens (human) ncRNA
- Homo sapiens (human) ribonuclease P RNA component H1
- Homo sapiens (human) HSALNT0375532
- RPP14
- POP5
- RPP40

Complexes and other annotated entities (8):
- non-protein coding lnc-PDGFC-1:1: part of, IEA
- HSALNT0079946: part of, IEA
- LHRI_LNC2041.1: part of, IEA
- non-protein coding lnc-CCNB1IP1-1:4: part of, IEA
- ribonuclease P RNA component H1 (ENSG00000291788.1): part of, IEA
- non-coding RNA: part of, IEA
- LHRI_LNC2040.2: part of, IEA
- non-protein coding lnc-CCNB1IP1-1:5: part of, IEA

Further genes annotated to more specific terms (9):
RPP25, POP7, POP1, HSD17B10, TRMT10C, RPP21, RPP30, RPP38, PRORP

GO term: ribonuclease P complex
A ribonucleoprotein complex that catalyzes cleavage of the leader sequence of precursor tRNAs (pre-tRNAs), generating the mature 5' end of tRNAs.
Identifier: GO:0030677
Synonyms: RNase P complex
Parent terms: is a endoribonuclease complex; is a ribonucleoprotein complex
Child terms with annotated genes: mitochondrial ribonuclease P complex (3); multimeric ribonuclease P complex (10)
